Organism: Rattus norvegicus
Source: Rat Genome Database disease ontology annotations
Evidence codes: ISO sequence orthology; ISS sequence or structural similarity

Genes annotated directly (4):
- Abcd4 (ATP binding cassette subfamily D member 4): ISO from ClinVar PMID:22922874
- Prdx1 (peroxiredoxin 1): ISO from OMIM; ISO from ClinVar PMID:28492532
- Mmachc (metabolism of cobalamin associated C): ISO from OMIM; ISO from ClinVar PMID:0157807; ISS from MouseDO
- Thap11 (THAP domain containing 11): ISS from MouseDO

Disease: methylmalonic aciduria and homocystinuria type cblC
A methylmalonic acidemia that has material basis in deficiency in synthesis of both AdoCbl and MeCbl (cblC) and is characterized by decreased levels of the coenzymes adenosylcobalamin (AdoCbl) and methylcobalamin (MeCbl), which results in decreased activity of the respective enzymes methylmalonyl-CoA mutase.
Identifier: DOID:0050715
Synonyms: cobalamin C deficiency; COBALAMIN C DISEASE; cobalamin-C methylmalonic acidemia and homocystinuria; MAHCC; methylmalonic acidemia and homocystinuria, cblC type; methylmalonic aciduria and homocystinuria, vitamin B12-responsive
Parent terms: is a vitamin B12 deficiency; is a digenic disease; is a Methylmalonic Aciduria and Homocystinuria
